PHOX2B 30127528 ChIP-Seq KELLY Human BrainNeuroblastoma
Homo sapiens, Enrichr library ChEA 2022

Study: PMID:30127528
Set type: target genes near binding peaks of a transcription factor in ChIP experiments
Resource: https://maayanlab.cloud/chea3/

Genes (1877):
A2ML1, A4GNT, AANAT, AASDHPPT, ABAT, ABCA10, ABCA12, ABCA5, ABCA6, ABCA9, ABCB1, ABCD2, ABCF3, ABHD10, ABLIM1, ABT1, ACACA, ACADM, ACBD5, ACKR4, ACOT11, ACOT6, ACRV1, ACSM3, ACSM4,
ACTA2, ACTN2, ACTRT1, ADAM17, ADAM20, ADAMTS6, ADAR, ADARB2, ADCK1, ADCY10, ADD1, ADD3, ADGB, ADGRA3, ADGRB3, ADGRD1, ADGRE2, ADGRF3, ADGRF5, ADGRL2, ADGRL3, ADPRH, ADPRM, AFDN, AFF1,
AFG1L, AFTPH, AGAP3, AGBL3, AGBL4, AGBL5, AGFG2, AGL, AGO4, AGR3, AGTR1, AHCTF1, AHRR, AK2, AKAP1, AKAP13, AKAP17A, AKIRIN2, ALCAM, ALG10, ALG14, ALG5, ALG6, ALK, ALKBH5,
ALKBH8, ALOXE3, ALS2, ALX1, AMD1, AMELX, AMY2B, ANAPC15, ANAPC16, ANK1, ANK2, ANK3, ANKDD1B, ANKHD1, ANKRD10, ANKRD17, ANKRD28, ANKRD36, ANKRD36B, ANKRD54, ANKRD55, ANP32E, ANXA10, AP4S1, APEX1,
API5, APOLD1, APPBP2, AQP4, ARAP2, ARFGAP3, ARFGEF2, ARGLU1, ARHGAP12, ARHGEF1, ARHGEF28, ARHGEF37, ARHGEF38, ARID5B, ARL14EPL, ARL17A, ARMC8, ARNT, ARPP21, ARRDC3, ARRDC4, ASB15, ASB3, ASB5, ASIC5,
ASPM, ASXL2, ATAD1, ATF3, ATF6, ATF7, ATF7IP, ATG10, ATG12, ATG4C, ATOH7, ATP10D, ATP11B, ATP13A3, ATP1A4, ATP1B3, ATP2B1, ATP2C1, ATP5F1A, ATP5F1B, ATP6V1B2, ATP7B, ATR, ATXN1, ATXN7,
ATXN7L3B, B3GNT4, B4GALNT1, BAAT, BAG2, BASP1, BAZ1A, BAZ2B, BCAR3, BCAS2, BCAS3, BCAT2, BCHE, BCL2L13, BDNF, BICC1, BIN1, BIVM, BMP2K, BMPER, BMX, BNC2, BNIP2, BPNT1, BPTF,
BRCA1, BRD4, BRIP1, BRMS1L, BRSK2, BSDC1, BTAF1, BTBD3, BTBD7, BTF3, BTLA, BTN3A1, BZW2, C1QTNF3, C2CD5, C5, C7, CA1, CABLES1, CACNA2D1, CACNA2D3, CACYBP, CADPS, CALB1, CALCRL,
CAMK2D, CAPN6, CAPS2, CAPZA2, CARD10, CARF, CARTPT, CASD1, CATSPER3, CATSPERE, CBFA2T2, CBLB, CBX5, CCDC102B, CCDC122, CCDC14, CCDC142, CCDC169-SOHLH2, CCDC172, CCDC18, CCDC190, CCDC198, CCDC28A, CCDC32, CCDC39,
CCDC59, CCDC68, CCDC7, CCDC81, CCDC82, CCDC88C, CCDC91, CCDC92, CCER1, CCNA2, CCND1, CCNL1, CCT2, CD101, CD163, CD200R1, CD244, CD36, CD53, CD68, CDC14A, CDC40, CDC7, CDCA2, CDCA7L,
CDH10, CDH12, CDH19, CDH2, CDH6, CDH8, CDK1, CDK12, CDK13, CDK15, CDK19, CDK6, CDK7, CDKL4, CDKN2A, CDKN2C, CDON, CDS1, CDYL, CELF1, CELF2, CELF3, CENPC, CEP120, CEP128,
CEP170, CEP19, CEP250, CEP290, CEP44, CEP57L1, CEPT1, CER1, CFAP157, CFAP300, CFAP47, CFDP1, CFHR3, CFHR4, CHD2, CHD6, CHD7, CHD9, CHN1, CHN2, CHRNA3, CHRNA9, CHST11, CHURC1-FNTB, CIART,
CKAP5, CLASP1, CLASP2, CLCA4, CLCN3, CLDN14, CLDN18, CLDN2, CLEC2A, CLGN, CLOCK, CLPB, CLSTN3, CLTB, CLTC, CLVS1, CMIP, CMSS1, CMTR2, CNBP, CNIH1, CNIH4, CNOT10, CNOT8, CNTNAP2,
CNTNAP4, CNTNAP5, CNTRL, COL10A1, COL11A1, COL14A1, COL19A1, COL1A2, COL22A1, COL24A1, COL28A1, COL4A1, COMMD3, COPS7A, COPZ1, COQ5, CORIN, COX17, COX20, COX7A2L, CPEB3, CPED1, CPLANE1, CRACR2A, CRB1,
CREB5, CREBBP, CREBL2, CREM, CRHR1, CRKL, CROT, CRYZL1, CS, CSGALNACT1, CSMD3, CSNK1A1, CSNK1G3, CSPP1, CSRNP3, CSTF1, CSTF2T, CSTF3, CTDSPL2, CTR9, CTSS, CUBN, CUL5, CWC22, CXXC4,
CYB561, CYB5R4, CYP2C18, CYP2C19, CYP2J2, DAAM1, DAB1, DAB2IP, DAOA, DBF4B, DBH, DBNDD2, DBR1, DBT, DCN, DCTD, DDC, DDHD1, DDR2, DDX47, DDX6, DDX60L, DEFB106A, DEFB112, DEFB114,
DEGS1, DEGS2, DENND1A, DENND1B, DEPDC4, DGKB, DGKH, DHRS4L2, DHRS7, DHRS9, DHX16, DHX32, DHX33, DIABLO, DIAPH1, DICER1, DIP2B, DISP1, DLC1, DLEU7, DLGAP1, DLX2, DMAC1, DMAC2L, DMD,
DMXL2, DNAAF3, DNAAF5, DNAH14, DNAH8, DNAJA2, DNAJB4, DNAJB8, DNAJC1, DNAJC12, DNAJC27, DNAJC8, DNM3, DOCK10, DOT1L, DPYS, DR1, DRG1, DRGX, DSG1, DST, DTNB, DUSP6, DUXA, DYNC1I2,
DYNLL1, DYRK4, DZIP3, EBF1, EBF3, EBLN1, ECT2, ECT2L, EDEM2, EDIL3, EDRF1, EFNA5, EGFR, EHHADH, EIF2B5, EIF2S2, EIF3H, ELAVL2, ELAVL4, ELF1, ELF2, ELK3, ELOF1, EMC7, EMILIN1,
EML4, EML5, EMSY, ENAH, ENC1, ENKUR, ENOX1, ENTHD1, EPB41, EPB41L1, EPC1, EPHA3, EPHA7, EPS15, EPYC, ERC1, ERC2, ERCC6, ERICH3, ERMP1, ERV3-1, ESM1, ESR1, ESRRG, ESYT2,
ETS2, ETV1, ETV5, EVI2B, EVI5, EVPL, EWSR1, EXOSC8, EXPH5, EXTL2, EYA1, EYS, F13B, FABP7, FABP9, FAM124B, FAM135A, FAM135B, FAM171B, FAM3C, FAM53C, FAM89A, FANCM, FAR2, FARS2,
FASTKD1, FAT1, FAXC, FBXL4, FBXO28, FBXO9, FBXW4, FCER1A, FCGR2A, FCHSD2, FDPS, FEN1, FGA, FGD4, FGF1, FGF13, FGF19, FGF7, FGL1, FH, FILIP1, FIP1L1, FITM2, FJX1, FKBP15,
FKBP5, FKBP7, FLRT3, FMN2, FNBP4, FNDC3B, FOLH1, FOXN3, FOXP1, FRA10AC1, FRG2B, FSHR, FSIP2, FTO, FUZ, FYN, FYTTD1, FZD2, G2E3, G3BP1, GABRA1, GADD45A, GALM, GALNTL5, GARNL3,
GAST, GATAD1, GBA3, GBP4, GCFC2, GCSAM, GDAP1, GEMIN2, GEMIN6, GEN1, GET3, GFM1, GGA1, GHRH, GIN1, GLA, GLB1L3, GLMN, GLO1, GLRA1, GLRA3, GLRX, GLS, GLT6D1, GMEB2,
GMNC, GNA13, GNAS, GNGT1, GNPDA1, GNRHR, GOLGB1, GOLPH3L, GPALPP1, GPAM, GPC6, GPER1, GPM6A, GPR15, GPR155, GPR68, GPRC5A, GREM2, GRID2, GRIK2, GRIP1, GRIP2, GRK3, GRK5, GRM8,
GRSF1, GRWD1, GSE1, GSTA4, GSTA5, GSTCD, GSTO2, GSTP1, GTF2F1, GTF2IRD1, GTF2IRD2, GTF2IRD2B, GTF3C6, GTPBP1, GULP1, GXYLT1, GYPA, H1-2, H1-5, H2AC14, H2AC15, H2AC19, H2AC20, H2AC21, H2AC7,
H2BC11, H2BC13, H2BC4, H2BC5, H2BC8, H3C10, H3C12, H3C6, H4C11, H4C12, H4C14, H4C2, H4C5, HABP2, HACE1, HADHA, HAPLN1, HAS2, HDAC2, HDAC9, HEATR5A, HECTD2, HEG1, HEXIM2, HFE,
HFM1, HIF1A, HIF1AN, HIGD1C, HIPK3, HLA-DOA, HLA-DPA1, HMCN1, HMGA1, HMGCR, HMX2, HNMT, HNRNPA2B1, HNRNPD, HNRNPR, HNRNPU, HOMER1, HOXB3, HOXC4, HOXC6, HOXD13, HOXD8, HPF1, HPS3, HS3ST4,
HSD17B11, HSD17B4, HSPH1, HTN3, HTR1F, HTR3B, HTR3E, HTR4, IBTK, ICA1, ICA1L, ID2, IFNA1, IFNA2, IFNA21, IFNA5, IFNAR1, IFT57, IFT80, IGDCC3, IGF2BP3, IGFBP6, IGFBPL1, IGSF6, IKZF1,
IKZF2, IKZF3, IL15, IL20RB, IL22, IL23R, IL5, IL6ST, IL9, ILF2, IMMP1L, IMPG2, INPP5F, INPPL1, INSM1, INSM2, INTS13, INTS5, INTS8, INTU, IQCF3, IQUB, IRF2BP2, IRX6, ISL1,
ITGA4, ITGAV, ITGB1, ITLN1, IVNS1ABP, JARID2, JHY, JMJD1C, JUP, KALRN, KANK1, KANK4, KANSL1, KANSL1L, KAT6B, KAT7, KATNB1, KAZN, KBTBD7, KCNAB1, KCNH1, KCNH2, KCNIP4, KCNJ15, KCNJ2,
KCNJ6, KCNK2, KCNT2, KCTD1, KCTD16, KCTD3, KCTD6, KCTD7, KCTD8, KDM2B, KDM4B, KDM7A, KDSR, KHSRP, KIAA0319, KIAA0513, KIAA0825, KIAA1217, KIAA1614, KIDINS220, KIF14, KIF18B, KIF1A, KIF21A, KIF23,
KIF2A, KIF6, KIFC3, KIR2DL4, KITLG, KLB, KLF15, KLHDC10, KLHDC8B, KLHL1, KLHL12, KLHL13, KLHL20, KLHL24, KLHL3, KLHL41, KLHL5, KLK10, KLRC1, KLRC3, KLRC4-KLRK1, KMO, KMT2C, KNL1, KPNA2,
KRABD3, KRR1, KRT19, KRT20, KRT24, KRTAP2-3, KRTAP3-1, L1CAM, LACTB2, LAMA2, LANCL1, LARP4, LARS1, LATS1, LAYN, LCMT1, LCORL, LDB1, LEMD1, LEPROT, LEUTX, LFNG, LHX9, LIG3, LILRB1,
LIMA1, LIMCH1, LIN28B, LINGO2, LIPC, LIPF, LIX1, LMO1, LMO3, LMO4, LMO7, LNPEP, LOXHD1, LPAR6, LPCAT2, LPIN1, LPP, LRBA, LRCH1, LRCH2, LRFN5, LRIG1, LRP12, LRRC36, LRRC4C,
LRRC58, LRRC66, LRRC70, LRRC8B, LRRC9, LRRIQ1, LRRK2, LRRN3, LRRN4, LRRTM4, LRSAM1, LSG1, LSM5, LUC7L, LURAP1L, LXN, LYSET, LYSMD3, LYZL2, MAB21L3, MACC1, MACF1, MACROH2A1, MAD2L1BP, MAGI2,
MALSU1, MAP2, MAP3K13, MAP3K21, MAP3K7, MAP9, MAPK1, MAPK10, MAPKAP1, MAPKAPK3, MARCHF11, MARCHF6, MARCHF7, MARCKS, MAS1L, MAT2A, MBD5, MBNL1, MBNL2, MCM3, MCMBP, MCU, MDC1, MECOM, MED13L,
MEF2A, MEF2C, MEMO1, METRNL, MFAP1, MFN1, MFSD11, MFSD6, MGAT4C, MGST2, MICU1, MICU3, MINDY2, MINDY3, MKLN1, MKRN3, MLEC, MLH3, MLLT10, MLLT11, MLLT3, MMP7, MMP8, MMRN1, MMS22L,
MND1, MOB4, MOBP, MORC4, MORN2, MOV10L1, MOXD1, MPC2, MPDZ, MPRIP, MRC1, MRPL19, MRPL47, MRPL48, MRPS14, MRPS30, MRTFB, MSANTD4, MSRA, MT1HL1, MTA3, MTCL3, MTDH, MTF2, MTFR1L,
MTHFD1, MTMR2, MTMR4, MTMR7, MTOR, MTR, MYB, MYBPC1, MYCBP2, MYLK3, MYLK4, MYNN, MYO10, MYO1B, MYO3B, MYO9A, MYOG, MYOM2, MYT1, MYT1L, MYZAP, NAALADL2, NADK2, NAE1, NAT1,
NAXD, NBEA, NBEAL1, NBN, NBPF12, NCAPG2, NCEH1, NCK1, NCOA1, NCOA2, NCOA6, NCOA7, NDUFA5, NDUFAF4, NEB, NEDD1, NEDD9, NEGR1, NEK2, NEK7, NELL2, NEO1, NET1, NEXN, NFASC,
NFE2L2, NID2, NKAPD1, NKTR, NKX6-1, NLGN1, NLGN4X, NLRC5, NMBR, NMD3, NME9, NMNAT2, NMT1, NOC2L, NOD1, NOL11, NOX4, NPAS1, NPC1, NPHP3, NQO1, NR2C1, NR3C1, NR5A1, NRCAM,
NRG1, NRG3, NRG4, NRP1, NRSN1, NRXN1, NRXN2, NSD1, NT5C2, NT5C3A, NT5DC2, NTNG1, NTNG2, NTS, NUCKS1, NUMA1, NUP35, NUP93, NXF2, NXN, NYAP2, OBI1, OFD1, OGDH, ONECUT1,
OR10AG1, OR10G7, OR10H3, OR10H4, OR13A1, OR13J1, OR1L3, OR1Q1, OR1S2, OR2B6, OR2G2, OR4C3, OR4C46, OR4P4, OR51M1, OR52N4, OR5AS1, OR5H14, OR5J2, OR6C3, OR6C76, OR6K2, OR6K3, OR8U8, ORMDL3,
OSBPL3, OSR2, OSTC, OSTM1, OTOGL, OTOP3, OXCT1, OXR1, P2RY12, PABPC1, PABPN1, PACSIN3, PAH, PALMD, PAM, PAMR1, PANK3, PAPOLG, PARD3, PARG, PARM1, PARPBP, PATJ, PBRM1, PBX1,
PBX3, PCBP2, PCDH20, PCDHB4, PCDHGA10, PCDHGA4, PCGF1, PCLO, PCM1, PCMTD1, PCNX2, PCNX4, PDC, PDCD1LG2, PDCD2, PDCD4, PDCL, PDE11A, PDE1A, PDE3A, PDE4B, PDE4DIP, PDE7B, PDGFRA, PDP2,
PDPR, PDZK1, PDZRN3, PDZRN4, PELI1, PEX1, PEX5L, PFDN4, PFN3, PGGT1B, PHC2, PHF14, PHF19, PHF20L1, PHIP, PHLPP1, PHOX2A, PHYHIPL, PICALM, PIEZO2, PIGN, PIK3C2G, PIK3CB, PIK3R1, PIP4K2B,
PIP5K1A, PJA2, PJVK, PKDCC, PKIA, PLA2G4D, PLBD1, PLCB4, PLCH2, PLCXD1, PLEKHA6, PLEKHA7, PLEKHH3, PLEKHS1, PLGRKT, PLN, PLOD2, PLS3, PLSCR5, PLXDC2, PLXNC1, PMCH, PNN, PNP, PNPLA8,
POC1A, POGZ, POLG2, POLM, POLR3A, POLR3B, POSTN, POT1, POU1F1, POU2F1, POU4F1, POU4F2, PP2D1, PPARG, PPARGC1A, PPFIA2, PPFIA4, PPFIBP1, PPIP5K2, PPM1E, PPM1L, PPP1R12A, PPP1R12B, PPP1R16A, PPP2R1B,
PPP2R2D, PPP4R2, PPP4R3A, PRAME, PRCD, PREX2, PRG2, PRKACB, PRKAG2, PRKCH, PRKG1, PRKG2, PRMT2, PRMT9, PROK1, PROKR1, PROS1, PRPF38B, PRPSAP2, PRR16, PRRC2A, PRRT4, PRRX1, PRXL2A, PSKH1,
PSMA2, PSMB11, PSME3IP1, PSME4, PSMG4, PTCHD4, PTPN12, PTPN21, PTPN22, PTPRK, PTPRR, PUM1, QTMAN, RAB11FIP2, RAB27B, RAB30, RAB33A, RAB3C, RAB3GAP2, RABGAP1L, RABL3, RAD50, RAD51AP2, RAD54B, RADIL,
RAI14, RALGAPB, RAMP1, RANGAP1, RAP1B, RAP1GDS1, RAPGEF2, RAPGEF3, RAPGEF4, RAPGEF5, RARA, RARS1, RBBP5, RBFOX1, RBFOX3, RBL2, RBM12, RBM26, RBM33, RBMS3, RCHY1, RECK, REEP5, RERE, RERG,
RFFL, RFPL1, RFPL2, RFPL4A, RFTN1, RFX3, RFX7, RGL1, RGMB, RGS1, RGS13, RGS2, RGS22, RGS5, RGS7, RHBDD1, RHBG, RHOBTB3, RIC8B, RICTOR, RIDA, RIMS1, RIMS2, RIMS3, RIOK3,
RIT2, RITA1, RMDN2, RMDN3, RNASE9, RNF14, RNF145, RNF169, RNF182, RNF19A, RNF217, RNF32, RNF7, RNGTT, RNLS, ROBO1, ROBO2, RP1L1, RPA3, RPH3A, RPRD1A, RPRD1B, RPRD2, RPRML, RPS14,
RPS19BP1, RPS24, RPS27, RPS29, RPS6KB1, RPUSD2, RS1, RSF1, RSPH4A, RSRC1, RTN4, RTRAF, RUFY1, RUFY3, RUNDC3B, RUNX1T1, RXFP2, RXYLT1, RYR1, RYR2, S100Z, SACM1L, SALL1, SALL4, SAMD11,
SAMD8, SAMD9L, SATB1, SBDS, SBNO1, SBSPON, SCAMP1, SCFD2, SCG2, SCG3, SCHIP1, SCIN, SCLT1, SCML4, SCN1A, SCN2A, SCN8A, SCN9A, SCP2, SCUBE3, SDK2, SEC14L1, SEC22B, SEC63, SEL1L,
SEM1, SEMA3A, SEMA3D, SEMA3E, SEMA5A, SEMA5B, SEMA6A, SEMA6B, SENP2, SENP7, SEPTIN6, SEPTIN7, SERPINB9, SERPINE3, SERPINF1, SERTAD4, SESN1, SESN3, SETBP1, SETD2, SFR1, SFXN5, SGCE, SGIP1, SGK1,
SH2D4B, SH3BGR, SH3BP5, SH3D19, SH3YL1, SHC1, SHD, SHMT2, SHOX2, SHPRH, SHROOM3, SIAH1, SIK1, SIK2, SIX2, SKAP2, SKOR1, SLC10A4, SLC12A8, SLC13A1, SLC14A2, SLC16A7, SLC17A2, SLC17A3, SLC17A6,
SLC18A1, SLC18B1, SLC1A3, SLC1A4, SLC1A7, SLC22A8, SLC24A5, SLC25A12, SLC25A38, SLC25A44, SLC25A46, SLC26A7, SLC36A1, SLC36A4, SLC37A3, SLC39A6, SLC44A5, SLC4A5, SLC60A2, SLC6A15, SLC6A2, SLC71A2, SLC8A1, SLCO1B1, SLIT3,
SLITRK6, SLMAP, SMAD1, SMAP2, SMARCAD1, SMARCD2, SMARCE1, SMG6, SMOC2, SMUG1, SNAI1, SNAP25, SNCA, SNRK, SNRPC, SNRPD1, SNTG1, SNX10, SNX13, SNX2, SNX25, SNX27, SNX3, SNX6, SOCS6,
SORBS2, SORT1, SOS2, SOX15, SOX5, SP1, SPAG5, SPAG9, SPANXA2, SPARCL1, SPAST, SPATA17, SPATA4, SPATA7, SPATS1, SPATS2, SPEF2, SPG11, SPICE1, SPIDR, SPINK6, SPMAP2L, SPO11, SPRED2, SPTA1,
SPTBN1, SRBD1, SRCIN1, SREBF1, SREBF2, SRGAP2, SRPK2, SSB, SSBP3, SSH2, SSPN, SSR3, SST, SSUH2, ST7, STAG2, STAMBP, STAMBPL1, STAP1, STARD13, STARD3NL, STARD4, STEAP1, STEAP1B, STK31,
STMP1, STOM, STPG4, STRIP1, STT3B, STXBP3, SUCNR1, SUCO, SULF1, SULF2, SULT2B1, SULT4A1, SUV39H2, SUZ12, SVEP1, SVOP, SVOPL, SYCP1, SYCP2, SYNE1, SYNGR1, SYNPO, SYT1, SYT2, SYT4,
TAAR8, TAF15, TAF1A, TAF5, TAF7L, TAFA2, TAGLN3, TANC2, TANK, TAOK3, TARP, TAS2R50, TAS2R8, TATDN2, TAX1BP1, TBC1D1, TBC1D19, TBC1D32, TBC1D4, TBC1D5, TBC1D9B, TBL1X, TBPL1, TBR1, TBX19,
TCAF1, TCF12, TCF4, TCIM, TCP11, TCP11X2, TCTN3, TDO2, TDRKH, TECRL, TENM3, TENT4A, TEP1, TES, TET1, TFAP2B, TFDP2, TFPI, TGM2, THADA, THAP1, THAP10, THAP6, THBS4, THOC5,
THSD7A, THUMPD2, THUMPD3, TIMM21, TIMM23, TLE3, TLR7, TLX2, TLX3, TM2D1, TM2D3, TM4SF18, TMCC1, TMCC3, TMEM100, TMEM106B, TMEM108, TMEM117, TMEM140, TMEM161B, TMEM18, TMEM196, TMEM209, TMEM225B, TMEM229A,
TMEM232, TMEM236, TMEM237, TMEM259, TMEM59, TMEM60, TMEM67, TMEM68, TMEM9, TMEM94, TMPRSS11F, TMTC2, TMX1, TMX4, TNFRSF19, TNFSF18, TNIK, TNKS, TNPO1, TNR, TNRC18, TNRC6B, TOM1L1, TOMM40L, TOP2A,
TOP2B, TOR1AIP2, TOX, TP63, TPD52, TPH2, TPK1, TPM1, TPX2, TRAK1, TRAM1L1, TRAPPC2B, TRAPPC3L, TRAPPC6B, TRAPPC9, TRDMT1, TRDN, TRIM24, TRIM37, TRIM43B, TRIM59, TRIM9, TRIO, TRIP12, TRIP4,
TRMT11, TRMT9B, TRMU, TRPC7, TRPM8, TSACC, TSGA10, TSHZ2, TSLIG3B, TSPAN12, TSPAN13, TSPAN19, TSPAN33, TSTD3P, TTBK2, TTC21B, TTC39B, TTC39C, TTC8, TTI2, TTK, TTLL12, TTLL6, TTN, TUBA1A,
TUBA1C, TUBB1, TUBD1, TUBE1, TUSC1, TUT4, TVP23B, TVP23C, TWF1, TWF2, TWSG1, TXNRD1, TYW1B, U2AF1, U2SURP, UBA3, UBA6, UBE2E2, UBE2Q2, UBE2QL1, UBE2T, UBL3, UBN2, UBR3, UBR7,
UBTD2, UBTF, UBTFL1, UFL1, UGT2A1, UIMC1, UNC5A, UNC5CL, UNC80, UNCX, UPB1, UQCC3, URGCP, URI1, USP10, USP13, USP3, USP31, USP32, USP45, USP50, USPL1, UTP3, UTS2B, VANGL2,
VAPB, VAV3, VCAM1, VDAC1, VEZF1, VEZT, VIM, VIP, VPS13C, VPS26C, VPS33B, VPS36, VPS39, VPS54, VRK2, VTI1B, VWC2L, WASF1, WASL, WBP2NL, WBP4, WDHD1, WDR11, WDR19, WDR35,
WDR41, WDR47, WDR49, WDR64, WDR74, WFIKKN2, WNK1, WNT16, WRN, WTAP, XCL1, XCL2, XIRP2, XPOT, XRCC5, XRN1, XYLB, YBX3, YIPF4, YTHDC1, YTHDF3, ZAR1L, ZBTB18, ZBTB2, ZBTB20,
ZBTB25, ZBTB7C, ZC3H12C, ZC3H13, ZC3H14, ZC3H15, ZC3H7B, ZCWPW2, ZEB2, ZFAND6, ZFHX4, ZFP30, ZFPM2, ZFYVE16, ZMAT3, ZMAT4, ZMPSTE24, ZMYM2, ZMYM5, ZMYM6, ZNF10, ZNF107, ZNF148, ZNF217, ZNF219,
ZNF235, ZNF281, ZNF329, ZNF358, ZNF395, ZNF407, ZNF445, ZNF529, ZNF595, ZNF608, ZNF619, ZNF678, ZNF680, ZNF681, ZNF688, ZNF713, ZNF785, ZNF845, ZNF878, ZNF891, ZPLD1, ZSCAN10, ZSCAN2, ZSCAN20, ZSWIM2,
ZSWIM5, ZW10
